# Terconazole

Organism: Homo sapiens
Source: Enrichr library IDG Drug Targets 2022
Set type: protein targets of a drug or compound
Resource: https://drugcentral.org/

Genes (28):
- ACHE (acetylcholinesterase (Yt blood group))
- ADRA1A (adrenoceptor alpha 1A)
- ADRA1B (adrenoceptor alpha 1B)
- ADRA1D (adrenoceptor alpha 1D)
- ADRA2A (adrenoceptor alpha 2A)
- ADRA2B (adrenoceptor alpha 2B)
- ADRA2C (adrenoceptor alpha 2C)
- ALOX15 (arachidonate 15-lipoxygenase)
- CHRM1 (cholinergic receptor muscarinic 1)
- CHRM2 (cholinergic receptor muscarinic 2)
- CHRM3 (cholinergic receptor muscarinic 3)
- CHRM4 (cholinergic receptor muscarinic 4)
- CHRM5 (cholinergic receptor muscarinic 5)
- CYP51A1 (cytochrome P450 family 51 subfamily A member 1)
- DRD1 (dopamine receptor D1)
- DRD3 (dopamine receptor D3)
- FYN (FYN proto-oncogene, Src family tyrosine kinase)
- HMOX2 (heme oxygenase 2)
- HTR1B (5-hydroxytryptamine receptor 1B)
- HTR2A (5-hydroxytryptamine receptor 2A)
- HTR2C (5-hydroxytryptamine receptor 2C)
- HTR4 (5-hydroxytryptamine receptor 4)
- PGRMC1 (progesterone receptor membrane component 1)
- SIGMAR1 (sigma receptor chaperone 1)
- SLC28A1 (solute carrier family 28 member 1)
- SLC6A2 (solute carrier family 6 member 2)
- SLC6A3 (solute carrier family 6 member 3)
- SLC6A4 (solute carrier family 6 member 4)
